# KE39

Organism: Homo sapiens
Source: Harmonizome dataset CCLE Cell Line Gene CNV Profiles
Set type: cell line
Association: gene-cell line associations by copy number variation of gene across cell lines
Measurement: copy number variation by microarray

A immortal human stomach-derived cell line cell that has the characteristics: Human cell line derived from gastric cancer (Cell Line Ontology, CLO_0050802)

High copy number (1932):
AGXT, ESPNL, MIR4269, GPC1, ANKMY1, COPS8, FLJ43879, SNED1, COPS9, LOC643387, DUSP28, CTNS, HDLBP, SCLY, LRRFIP1, IFT54, ICA1L, LINC01107, OR6B2, OR6B3, TWIST2, PRR21, UBE2F-SCLY, ATG4B, ILKAP,
PPP1R7, PP14571, LOC150935, MGC16025, PER2, PRLH, B3GLCT, UBE2F, MTERF4, MIR4441, NEU4, MIR2467, HES6, RAB17, LOC151174, SEPTIN2, MAB21L4, MIR149, RNPEPL1, CAPN10, KLHL30, MLPH, NDUFA10, COL6A3, LOC200772,
FARP2, STK25, DTYMK, ASB1, RPS5, ANO7, MIR4786, GPR35, OTOS, TBKBP1, TBX21, PDCD1, RTP5, ACKR3, GBX2, DRC11, PKIB, NEGR1, C2CD5, ST8SIA1, RAMP1, CMAS, ABCC9, AQP12B, AQP12A,
MIR548F4, RBM44, CUL1, LOC728743, RARRES2, REPIN1, LINC00996, ZNF775, LRRC61, ZBED10P, GIMAP8, GIMAP4, GIMAP7, GIMAP6, GIMAP1, GIMAP5, TMEM176A, TMEM176B, GIMAP1-GIMAP5, MIR3907, AOC1, CRYGN, WDR86-AS1, GBX1, WDR86,
KCNH2, ABCB8, ASIC3, TMUB1, FASTK, MIR671, ASB10, ABCF2, SMARCD3, CHPF2, NUB1, AGAP3, CDK5, SLC4A2, DNMT3B, ATG9B, RHEB, PASK, PRKAG2-AS1, NOS3, PRKAG2, LOC149950, C20orf203, COMMD7, D2HGDH,
ING5, PDRG1, DUSP15, TTLL9, FOXS1, MYLK2, TPX2, HDAC4, MIR4440, DEFA10P, KIF3B, POFUT1, PLAGL2, TSPYL3, ASXL1, DEFA5, NOL4L, DEFA6, DEFA4, XKR5, MIR4659A, MIR4659B, GS1-24F4.2, DEFB1, AGPAT5,
HCK, CCM2L, FAM90A10, FAM90A7, SPAG11A, ARHGEF10, THAP4, XKR7, ASB18, AGAP1, BOK, DEFB4B, GALNT11, GALNTL5, KIF1A, ETNK1, KRABD3, ZNF467, PDIA4, SSPOP, ZNF786, ZNF425, ZNF398, EZH2, DPP6,
XRCC2, LINC01003, FABP5P3, ZNF746, ZNF777, ZNF767P, ACTR3B, PIP5KL1, ST6GALNAC4, GIMAP2, GAL3ST2, TM9SF4, EPHX2, LOC728323, DEFB118, DEFB119, DEFB122, DEFB123, DEFB121, LINC00028, REM1, DEFB124, MCTS2, HM13-AS1, MIR548O2,
BCL2L1, ID1, MIR3193, COX4I2, HM13, ATP6V0E2, ATP6V0E2-AS1, PDS5A, ZNF862, LOC401127, LIAS, SMIM14, UGDH, RPL9, UGDH-AS1, C7orf33, PHOX2B, SHISA3, ECRG4, UXS1, ZNF783, ZNF212, ZNF282, LOC155060, DPM2,
RGPD3, EEIG1, NCK2, ST6GAL2, LIMCH1, ZNF385C, ADGRL3, BEND4, UCHL1, ITFG1, SULT1C3, CHMP4C, SLC10A5, ZFAND1, IMPA1, SNX16, DOCK8, CYP4F12, LOC285000, PTTG2, TMEM156, WDR19, KLHL5, MIR574, RFC1,
FAM114A1, KLB, ARHGEF34P, OR2A7, KMT2C, PRSS37, OR9A4, CLEC5A, TAS2R4, TAS2R5, TAS2R3, TAS2R38, SSBP1, WEE2, DENND11, WEE2-AS1, USP17L3, PLGLA, DCAF4L1, SLC30A9, TMEM33, RELL1, LOC344967, POU3F3, LINC01114,
LINC01102, LOC100287010, TBC1D1, KLF3-AS1, KLF3, TLR1, TLR6, TLR10, SOWAHC, SEPTIN10, MRPS9, SLC5A7, MOXD2P, SULT1C2, SULT1C4, SULT1C5P, CDK5R1, PAG1, FABP12, FABP4, FABP9, FABP5, PMP2, UBE2K, USP17L8,
PRSS1, LIMS1, TSLIG2, LOC93432, MTRNR2L6, PGM2, CHRNA9, RHOH, NSUN7, MIR4802, RBM47, ARL4C, N4BP2, APBB2, BCAT1, COX6A1, GABRG1, PLA2G1B, MSI1, SIRT4, SEMA6D, EPHX1, PANTR1, ATP8A1, GRXCR1,
PLAC8, COPS4, PSMD11, CCDC138, CHGB, LRRN4, RANBP2, TRMT6, ACTR3C, EDAR, SHLD1, FERMT1, CRLS1, MCM8, BMP2, GCC2, GUF1, GNPDA2, YIPF7, LINC00477, FHL2, SOX5, FLRT3, NDUFAF5, LINC02909,
IRAG2, TM9SF2, GABRA2, TRIAP1, GATC, SRSF9, DYNLL1, NRAV, COQ5, RNF10, DEFB4A, SEC31A, COQ2, HPSE, THAP9-AS1, THAP9, GPAT3, LIN54, SCD5, MIR575, LINC00575, ENOPH1, HNRNPDL, HNRNPD, MIR4266,
SH3RF3-AS1, MIR4265, ZNF207, MIR632, TMEM98, ESF1, TMEM150C, GPR45, TGFBRAP1, BMP3, PRKG2, ISM1, ISM1-AS1, SPTLC3, CNTNAP2, LMNTD1, BTBD3, SEL1L2, HAO1, TMX4, ETFRF1, ZNF704, DNAI7, LINC01433, PRNP,
ADRA1D, PRNT, PRND, FGF5, SLC4A11, LINC01088, ITPA, SLC23A2, PCNA, PCNA-AS1, TMEM230, RASSF2, LOC643406, LINC00658, NKX6-1, LINC00654, PRSS58, SH3RF3, HELQ, MRPS18C, ABRAXAS1, JAG1, MKKS, SNAP25, LAMP5,
SLX4IP, RHBDL3, C17orf75, SPEF1, CDC25B, CENPB, AP5S1, ADAM33, GFRA4, ATRN, SMOX, SIGLEC1, MIR103B2, MIR103A2, DNAAF9, INSIG1, PAXIP1-AS2, MAVS, PAXIP1, PAXIP1-DT, HTR5A-AS1, HTR5A, CNPY1, EN2, REXO2,
NXPE4, NXPE1, TASP1, KRAS, ORC5, SPACA3, SOX9, CPXM1, C20orf141, PCED1A, TMEM239, EBF4, VPS16, PTPRA, DDRGK1, LZTS3, ZNF343, MIR1292, NOP56, SNORD86, SNORD57, SNORA51, SNORD110, SNORD56, IDH3B,
FASTKD5, TMC2, UBOX5-AS1, UBOX5, AVP, OXT, MRPS26, GNRH2, PANK2, MIR4451, SHH, PHKB, RNF32, RNF32-DT, LOC285889, LINC00244, MNX1, MNX1-AS1, PRDM8, LMBR1, NOM1, GPCPD1, MIR153-2, MIR595, PROKR2,
LOC100506585, RNF24, WDFY3-AS2, RBM7, UGT2B11, LINC00511, LOC100288748, LOC339593, ANKEF1, SNAP25-AS1, PAK5, KCTD8, ADISSP, UBE3C, DNAJB6, HSPA12B, FAM66E, PRDM14, CDS1, SLCO5A1, NXPE2, NAA11, ANXA3, LINC01094, SSRP1,
CNOT12, PAQR3, MIR100, MIRLET7A2, GK2, LINC00989, PCAT4, PIP, ESYT2, MIR5707, NCAPG2, SMARCAD1, HPGDS, MIR5702, CDS2, LINC00673, SLC16A14, SP140, OR8B4, SLC39A11, LINC00689, OR8D4, OR6X1, OR4D5, OR6T1,
OR6M1, TMEM225, OR10S1, OR2A5, OR8B2, OR8B3, OR10G7, OR8D2, OR10G4, OR10G9, OR10G8, OR8G5, OR8G1, OR8D1, SH3BP4, NNMT, C11orf71, VWA5A, MIR4439, H3P6, ZC3H15, MGAM, SULF1, OR8B8, CFAP299,
FRAS1, FYRD1, PANX3, BLID, SPA17, SIAE, ATOH1, ESRP1, WDFY3, NYAP2, EYA1, TAS2R40, OR8B12, TMEM139, CASP2, GSTK1, OR8A1, SNORD104, SNORA50C, OR6V1, OR6W1P, PDLIM5, PCDH10, RHBDD1, LOC646736,
MIR125B1, MIR100HG, TECRL, TBCEL, USP40, HTR3A, E2F5, RBIS, SP110, OR2A25, OR2A2, OR2A12, OR2A14, USP2-AS1, THY1, C1QTNF5, RNF26, MFRP, USP2, MCAM, CA13, CA3, CA2, DUX4L7, NECTIN1,
LOC286190, TRAM1, LACTB2, XKR9, PABPC4L, OR2F1, SOWAHB, OR6B1, NCOA2, ANTXR2, ZBTB16, COL4A4, OR2F2, ITGAV, STBD1, MIR4450, MRPL1, ARHGAP23, MSL3B, HJURP, BMP2K, UGT1A1, LOC100286922, FBXW8, MIR1471,
COPS7B, NPPC, PDE6D, PTMA, ZNF705B, APOA5, SCARNA5, SCARNA6, SORL1, ATG16L1, B3GNT7, ARMC9, MIR4777, SP100, CCNI, SEPTIN11, TAS2R41, FAM131B, ZYX, TAS2R60, DNER, EPHA1, MIR5703, CLCN1, OR9A2,
IRS1, SAG, DGKD, C1QTNF1-AS1, C1QTNF1, TMPRSS5, CLDN25, ZW10, VIPR2, TRIP12, TEX2, HTR3B, BOK-AS1, CA1, HYLS1, PUS3, DDX25, PATE4, STT3A, ACRV1, PATE1, PATE2, EI24, CHEK1, PATE3,
FEZ1, CXCL13, CDON, MIR4493, BSX, LOC341056, HSPA8, CLMP, GRAMD1B, SPP2, CCNG2, UBALD2, MFF, OR8G2P, SRCIN1, CNOT6L, PID1, TMPRSS13, FXYD6, FXYD2, FXYD6-FXYD2, QRICH2, LOC151475, CAB39, LGALS9,
SOFU1, KEL, TRPV5, EPHB6, TRPV6, BACE1-AS, BACE1, CEP164, SIK3-IT1, PSMD1, HTR2B, RNF214, PCSK7, TAGLN, LOC100652768, SIDT2, C2orf72, APOA4, APOC3, APOA1, LINC00471, NUCLEOLIN, NMUR1, SNORD82, SNORA75,
SNORD20, FLT3, BUD13, ZPR1, MIR5001, EIF4E2, LOC151484, GPR55, SPATA3, SPATA3-AS1, SNORC, NEU2, USP28, INPP5D, NGEF, GPRIN3, TIGD2, FBXO36, NLRX1, ABCG4, NHERF4, DRC12, VPS11, HMBS, H2AX,
C2CD2L, HINFP, DPAGT1, PABPC1P2, HYOU1, SLC37A4, CBL, AGFG1, SLC19A4P, CCL20, ITM2C, MIR4492, UPK2, CXCR5, BCL9L, IQSEC3, ESAM, VSIG2, MSANTD2, DNAJB3P, NRGN, UGT1A3, TEX44, CCDC158, KBTBD3,
AASDHPPT, SPHKAP, BMPR1B, KIRREL3-AS2, RPUSD4, GSEC, SIRAL1, SRPRA, FOXRED1, TIRAP, DCPS, ROBO3, ROBO4, TMEM218, HEPN1, HEPACAM, CCDC15, JHY, RNF157-AS1, NUP54, ART3, UBASH3B, SC5D, ZNF202, PRPSAP1,
TRIM29, SCN3B, DDX6, TREH, SCARB2, FAM47E-STBD1, FAM47E, PHLDB1, KSR1, FOXJ1, CDK5R2, CHPF, MIR3132, ASIC4, DSCAML1, LYRM9, NOS2, MSC, COL4A3, RNF157, TRPA1, TIGD1, MIR3656, TRAPPC4, RPS25,
RPL23AP64, MIR4268, WNT6, WNT10A, PLET1, PTS, PTH2R, SLC19A3, TEX12, IL18, BCO2, SDHD, TIMM8B, PPY2P, DYNC2I1, FAM13A, ARHGAP36, MIR4301, UGT1A9, UGT1A4, UGT1A5, UGT1A6, UGT1A7, UGT1A10, ANKK1,
DRD2, SHROOM3, DES, GMPPA, SPEG, TTC12, NCAM1-AS1, MIR4776-2, MIR4776-1, FDXACB1, CFAP68, MSANTD4, ARHGAP11B, ABCB6, GRIK4, ACVR2A, ORC4, MIR3167, KIRREL3-AS3, LINC01963, USO1, CXCL11, CXCL10, PKNOX2, TMEM67,
STK10, LINC02906, CRTAM, CIBAR1, RBM12B-AS1, RBM12B, BARD1, RASGEF1B, ECEL1, ST3GAL4, ALPI, UGT1A8, CDH17, GEM, LINC00900, LOC643923, LOC392232, MIR3131, CRYBA2, CFAP65, IHH, LOC100129175, FEV, LINC00608, MIR375,
CHRNG, CHRND, CXCL9, PGCKA1, PRSS56, ATG9A, CPNE3, TMEM198, ASIC2, SLC4A3, TECTA, IFT46, ARCN1, ATP6V1H, PDP1, MIR378D2, LOC100132891, DNPEP, PSKH2, CYP27A1, PRKAG3, TRPM8, USP17L4, POGLUT3, PIH1D2,
DLAT, RBFOX1, DCSTAMP, RAD54B, NKAPD1, FSBP, CIBAR1-DT, LRP12, CRYAB, C11orf52, DIXDC1, HSPB2-C11orf52, HSPB2, MYO1D, LOC100130451, ACAT1, CUL5, FDX1, RAP2C, STK26, DOCK10, ENOX2, SUMO2, NUP85, TCEA1,
TRIQK, RGS20, NCAM1, MOS, MPZL3, MPZL2, SCN2B, JAML, CD3E, SCN4B, IKZF2, KCNE4, TBC1D3P5, KRT18P55, NHEJ1, SLC23A3, CNOT9, ZFAND2B, RETREG2, TLCD5, CNPPD1, LOC649133, POU2F3, CHCHD7, DDX10,
ELMOD1, CXCR1, RIN2, NAA20, TMEM169, MARCHF4, XRCC5, SLC37A2, SCP2D1-AS1, SCP2D1, LOC100270804, LINC00652, CD3D, PYY2, MRPL15, NLK, SDAD1, MREG, NAAA, SLN, RESP18, EFHD1, ZC2HC1A, IL7, PKIA,
ALKBH8, POU2AF2, WDFY1, SCG2, MRPL44, AP1S3, SERPINE2, FAM124B, MIR153-1, STK16, DNAJB2, GLB1L, ANKZF1, PTPRN, TUBA4A, TUBA4B, OBSL1, PAFAH1B2, INHA, STK11IP, PECR, CARD18, TMPRSS4, IL10RA, CD3G,
UBE4A, ATP5MG, SOX17, LOC100130264, TTLL4, STK36, RNF25, PLCD4, ZNF142, BCS1L, GPBAR1, AAMP, PNKD, ARPC2, CATIP, TMBIM1, WWP1, RMDN1, MIR4801, GRIA4, MTFR1, CADM1, NWD2, ARMC1, DAW1,
MIR34C, MIR34B, BTG4, DPYS, LYPD6, CPS1-IT1, UNC5C, PABIR2, NPAT, PIKFYVE, RPS20, SNORD54, OR13H1, CASP4, FRMD7, RAB33A, ZNF280C, MAP2, SLC25A14, HS6ST2-AS1, MBNL3, IGSF1, GGA3, MRPS7, LOC100287042,
MIF4GD, OCRL, CASP1, CARD16, UBE2W, APLN, UNC80, LY96, TMEM70, ELOC, SMARCA1, LYPLA1, LOC401463, BHLHE22, TERF1, FLJ46284, LINC00251, SASH3, SBSPON, ATM, BCORL1, ELF4, LINC00968, PENK, PEX2,
PPEF2, BPNT2, ARHGAP20, DZANK1, LINC00851, MIR3192, ZFHX4-AS1, POLR3F, RBBP9, ZFHX4, IDH1-AS1, IDH1, SEC23B, SMIM26, SLC11A1, VIL1, CTDSP1, MIR26B, USP37, RPL7, STAU2-AS1, RDH10, DTD1, EXPH5, ABCA12,
PI15, RSPO2, CRISPLD1, LINC01289, SMARCAL1, CXCR2, CRNKL1, TAS2R39, OVOL2, MYL1, MGME1, RAB39A, RPE, KAT14, SNORD17, SNX5, ACADL, PET117, KANSL1L, RP1, VWC2L-IT1, CNGB3, CUL3, CARD17P, OAF,
ENY2, NUDCD1, NPBWR1, FN1, LOC100132078, SIK3, ATP6V0D2, LANCL1, PTTG3P, SNHG6, SNORD87, MCMDC2, TCF24, COPS5, SMIM35, PPP1R42, SNORD4B, SNORD4A, TLCD1, SNORD42B, SNORD42A, RPL23A, RAB34, LINC00967, CRH,
LOC100131626, CENATAC, MMP16, ALG9, DCAF4L2, LAYN, HOATZ, PPP2R1B, KIRREL3, TMEM68, LINC00607, SLC24A3, REG1B, JPH1, GDAP1, OPRK1, MIR5681A, MIR5681B, FLJ39080, MIR2052, PDE7A, REG3G, CXCR2P1, RUFY4, TNP1,
MIR548AO, MMADHC, CPS1, RTL8B, RTL8C, MIR450A1, MIR450A2, MIR424, MIR503, MIR450B, MIR542, MIR503HG, PHF6, CCDC160, HPRT1, MIR18B, MIR92A2, MIR106A, MIR363, MIR20B, MIR19B2, POU2AF1, MIR4491, CASP12, TSPAN8,
AIFM1, GPR119, RBMX2, GPC4, TFDP3, USP26, CYP7B1, CASP5, RIMS2, ZDHHC9, XPNPEP2, IGFBP2, RPL37A, ALKAL1, UTP14A, IGFBP5, PREX2, TMEM97, IFT20, TTC36, TMEM25, CCNYL1, MIR4775, FZD5, PLCB1,
PLEKHM3, LINC01299, CRYGB, CRYGC, CRYGD, LOC100507651, LOC286177, LINC00588, CRYGA, LOC100507443, LOC100130301, STAU2, FOXR1, KCNJ13, SDR16C5, ARL5A, SLC25A19, ATIC, RRS1, RRS1-DT, ADHFE1, BANF2, HEY1, SGPP2, VWC2L,
MIR124-2, MIR124-2HG, SLC7A13, MIR3678, UBXN2B, TRHR, CA8, CYP7A1, SBF1P1, RAB2A, SEBOX, MIR4723, VTN, VMA12, EIF3E, SNCA-AS1, SNCA, TRAF4, NEK8, PROCA1, C11orf65, SIK2, ARHGEF12, DNAJC5B, PLCB4,
RIPK2, LOC200726, SMIM10, PABIR3, MOSPD1, ZNF75D, SMIM10L2B, RTL8A, CPO, PLAC1, LINC00629, MIR3130-1, MDH1B, MIR3130-2, FASTKD2, ETDB, DYTN, SMIM5, RECQL5, FHL1, MMGT1, SLC9A6, ZC3H12C, FIRRE, TRIM55,
GUCY1A2, LOC286189, RND3, FARSB, METTL21A, CREB1, NKAIN3, RDX, GGH, TTPA, TNS1, FAM222B, LYN, BFSP1, GIGYF2, LOC100130298, C11orf87, C8orf44, VCPIP1, VXN, SGK3, CACNB4, C8orf44-SGK3, MYBL1, HNF4G,
STMN2, SDCBP, EPHA4, FAM110B, CNBD1, TSEN54, CASKIN2, TMEM94, GRB2, SDF2, SUPT6H, LYPD6B, SLC13A2, SARM1, POLDIP2, TNFAIP1, ACSL3, KIZ, EMC2, EEF1B2, SNORA41, SNORD51, CMKLR2, ZDBF2, LOC100505718,
XKR4, MIR548H4, STAM2, CSPP1, MIR548F2, RUNX1T1, REG1A, KIF5C, DDI1, ALPG, EPC2, TGS1, ADAM23, INTS6L, SMIM10L2A, CT55, MIR2355, GPC3, MAP7D3, ADGRG4, KLF7, MOGAT1, DIS3L2, PLAG1, KCNV1,
EPHA3, OTUD6B, MIR4661, DSTN, RRBP1, SYBU, CALB1, CEP57, MTMR2, LINC00534, FAM76B, ENTPD6, NSMAF, MRPS28, NDUFS1, INO80D, RASSF10, ZEB2-AS1, OSGIN2, NOBOX, BLTP2, SPAG5-AS1, SPAG5, RSKR, ALDOC,
PRPF40A, SLC26A7, POU2AF3, CYP20A1, CD28, CTLA4, ICOS, COLCA1, NKX2-4, MIR1260B, JRKL, CCDC82, SYNDIG1, CHD7, GRID2, C8orf34, ARFGEF1, SLC46A1, YTHDF3, ECEL1P2, CARF, MLLT10P1, MYO15B, ZNF449, DECR1,
VGLL1, ZIC3, LOC643733, FLJ33581, HS6ST2, REXO1L1P, RIF1, MIR4773-2, MIR4773-1, TNFAIP6, VSX1, MGAT5B, ACSS1, LOC284798, LLGL2, TMEM64, NEB, ARHGAP15, GGTLC1, PIP4P2, FAM117B, NMI, RBM43, MACROD2-AS1, C8orf88,
MIR5708, INSM1, TMEM74, ABRA, CCDC140, RALYL, PCSK2, GCSHP3, TPD52, KMT2A, DMRTA2, SV2C, OTOR, FOXN1, PIGS, UNC119, SNRPB2, REG1CP, REG3A, TPK1, ABI2, RAPH1, RALGAPA2, ANGPT1, NKX2-2,
XRN2, GPX7, CST7, APMAP, NECAB1, SLC35F2, JRKL-AS1, ZNF133, RB1CC1, EBAG9, PYGB, RNF11, TOX, C1orf185, DIRC3, NBN, IZUMO1R, MIR4693, GPR101, BRS3, HTATSF1, LINC00892, ARHGEF6, CD40LG, MIR934,
MIR636, METTL23, SRSF2, MTNR1B, EED, KYNU, EPS15, SP6, SCRN2, LRRC46, MRPL10, HEPHL1, OSBPL7, ARL6IP6, MIR548AL, PKHD1L1, TMEM135, CST2, CST5, ENDOD1, CCDC90B, IER5L, SH3GLB2, PAX3, DOLPP1,
CRAT, MIGA2, ZBTB10, PTPA, ORC1, PRPF38A, CC2D1B, MIR4470, SHISAL2A, OSBPL9, TEX41, PAX1, MIR4300, KIF16B, MIR2053, MMRN1, ZFPM2, ZYG11A, NCOR1P1, COA7, ZYG11B, ARHGAP24, NBEAL1, ZFYVE9, TTC39A,
CDKN2C, WDR12, TRABD2B, NRDC, CCDC89, CREBZF, TMEM126A, TMEM126B, MIR761, BRIP1, PRCP, GPR83, CCDC83, ANKRD49, MRE11, CT45A6, FRG1BP, JMJD6, CST9L, HIKESHI, USP17L1, PRSS23, CST1, FZD4, LOC100506368,
OR7E2P, PCF11, ANKRD42, SNORA70E, RAB30-DT, DDIAS, CYP4A11, SRSF8, PDGFD, DNAJC15, DMRTB1, CFAP61, RAB38, SLC25A3P1, DOLK, SMCO4, NUP188, PICALM, TUT4, GRM5-AS1, SNORD1A, SNORD1B, ST6GALNAC2, ST6GALNAC1, ASPH,
FAT3, PRCD, CYGB, SNORD1C, SNHG16, LINC02913, LRRC37A2, LINC01432, NRP2, CYP4X1, MAML2, MFSD11, ECHDC2, PODN, TYR, NOX4, MIR663A, MIR663AHG, CSTL1, TXNDC12, BTF3L4, KTI12, RAB3B, SENCR, CST11,
FLI1, KCNJ1, PIWIL4, C11orf97, FUT4, FMNL2, AMOTL1, FAM181B, TP53AIP1, KCNJ5-AS1, MXRA7, KCNJ5, RHBDF2, MED17, SNORA8, SNORA1, SNORA32, SNORA18, MIR1304, SNORA40, TAF1D, CEP295, BKGD, SCARNA9, SNORA25,
SNORD6, SNORD5, MRPL45P2, LOC100144595, CST13P, SLC36A4, ZEB2, MIR4490, VSTM5, SLC1A7, CORO6, KDM4D, CWC15, KDM4E, RAB30, NSF, CYP4Z2P, CYP4B1, CST9, CST3, FIBIN, ARHGAP32, CST4, TRIM64B, ZER1,
ZDHHC12, LOC100506100, SESN3, DEUP1, SPOUT1, ENDOG, PHYHD1, LRRC8A, TBC1D13, CYP4A22, ELAVL4, CYP4Z1, CTSC, NR4A2, SET, PKN3, ST18, KCTD18, FOXE3, FOXD2-AS1, FOXD2, CMPK1, BARX2, TAL1, PDZK1IP1,
LINC00853, STIL, CCDC81, B3GALT1, FZD7, NANP, SCP2, THBD, SSTR4, CT45A2, FOLH1B, FAAHP1, TRIM77, NAPB, GZF1, NXT1, SYTL2, SLC5A9, SKINT1L, SUMO1, KCNJ3, SAGE1, RBMX, UBTFL1, SNORD61,
OXR1, MAGOH, CZIB, CPT2, SUCLG2, DYNC2I2, SPTAN1, TP53I13, GIT1, ABHD15, FAM182B, ANKRD13B, TEX38, EFCAB14-AS1, EFCAB14, GLE1, GPD2, SNX19, KYAT1, LINC00656, RPRM, SGO2, ODF2, NDC1, CD93,
EPHA1-AS1, SLC27A4, ABHD12, GRM5, NIF3L1, ORC2, BEND5, ATPAF1, AOX1, NFRKB, TMEM45B, CST8, LOC100507564, NAALAD2, CHORDC1, ZNF337, PANX1, KNCN, MKNK1-AS1, DMBX1, MKNK1, MOB3C, SNORD70, QTMAN, MIR1253,
FLACC1, CASP8, NSUN4, FAAH, SPATS2L, ADAMTS15, ZNRF3, APLP2, MIR219A2, MIR219B, CERCAM, URM1, LOC284788, FOXA2, LINC00261, ST14, SLC4A10, ALS2, TMEM237, CLK1, PPIL3, LRP8, TMEM69, CT45A1, LOC100507140,
BZW1, AOX2P, CERS6, MARCHF7, CD302, IGSF9B, MIR4697, WDSUB1, NINL, KCNB2, CT45A5, TBR1, PSMD14, ME3, COQ4, TRUB2, DIO1, IFT25, AK1, MIR4672, ST6GALNAC6, HPDL, MUTYH, TOE1, ZNF705G,
SNORD11, SNORD11B, RAP1GAP2, TRAK2, STRADB, PRDM10-DT, NASP, CCDC17, ADAMTS8, RPS15AP10, ACVR1C, ZBTB44, GPBP1L1, MMACHC, PRDX1, CCDC163, UQCRH, TSPAN1, LRRC41, RAD54L, LURAP1, POMGNT1, FREM2, CLVS1, TCAF1,
CTAGE6, RPL12, SNORA65, CTAGE15, GLIS1, MIR4422, NOP58, YIPF1, ERMN, CDK15, MPP4, MIR4774, PRDM10, CASP10, GCG, DPP4, MIR4785, LINC01144, TESK2, NPEPPS, KPNB1, CLUH, PAFAH1B1, SCN7A, ACOT11,
CT45A3, TANK, FAF1, LRRCC1, KLHL41, BBS5, FASTKD1

Low copy number (994):
ZFAND4, PBLD, VPS26A, ZNF239, CUBN, RAB27A, PPA1, SNORD98, DEPP1, LINC00841, BCL2L10, GDF10, SIRT1, POLR2M, TET1, CCPG1, SUPV3L1, FAM241B, CXCL12, DNAAF4, HAPLN1, DNAAF4-CCPG1, NOG, ZNF22, NCOA4,
HNRNPH3, PYGO1, TACR2, RSL24D1, OR13A1, ZNF32, RSU1P2, HK1, HERC4, GDF2, ZNF32-AS3, ZNF32-AS2, LOC441666, LINC00619, SCG3, ZNF22-AS1, MAPK6, PIERCE2, TMEM72, TYSND1, MIR1266, ZNF32-AS1, ANKRD30BP3, NPFFR1, ZNF485,
MSMB, TMOD2, ATOH7, DNAJC12, OSBPL11, DNA2, PPT1, DDX21, TMOD3, LOC100130539, SLC25A16, ZNF487, FXYD4, ZNF280D, HBG2, CES2, MIR3156-1, HBG1, CCAR1, HNRNPA3P1, LYSMD2, PIGB, PRTG, SRGN, LEO1,
CSGALNACT2, DDX50, SAR1A, KIFBP, MIR4676, GNB5, NEUROG3, OASL, RFX7, MIR628, HNRNPF, CLEC18B, MICU1, DNAJB12, DDIT4, ONECUT1, MIR5100, BMS1, ZNF33B, LINC00839, MCU, NTRK1, ASCC3, SMIM21, RFPL4A,
LPO, OR4D2, OR4D1, MSX2P1, DYNLL2, MIR4736, TSPOAP1-AS1, MIR142, SUPT4H1, SRSF1, VEZF1, SGPL1, PCBD1, PRF1, UNC5B-AS1, NODAL, EIF4EBP2, CACYBP, SLC29A3, AQP9, SPPL2A, UBR1, TMEM62, CCNDBP1, CASC2,
ADAM10, TEX9, MNS1, FAM238B, PDSS1, FAM238A, MYO5C, RASSF4, RUFY2, HLF, STXBP4, AIFM2, LINC00926, COX11, ZC3H12B, MACROH2A2, PJA1, ITGA1, MIR676, ATOSA, MYO5A, FRMD8P1, MMD, YIPF6, EFNB1,
LAS1L, NALF2, ARPP19, ANAPC16, ZNF37BP, AGT, LINC02089, RBP3, SYT15, GPRIN2, LINC00870, PROK2, GPR27, MPO, MKS1, EPX, TSPOAP1, RNF43, TBATA, ITGB1, ZEB1-AS1, LRRN3, ARHGAP12, PALD1, LYZL2,
MTPAP, MAP3K8, LYZL1, PTCHD3P1, LINC00837, WAC-AS1, MASTL, ACBD5, LRRC37A6P, YME1L1, RAB18, MIR1284, PDE4D, VSIR, LINC00999, ACTR3BP5, GPR137B, CTSLP2, CHST3, SHQ1, GXYLT2, FRG2C, LINC00960, MIR1324, KIF26B,
NEDD4, NELL1, ZNF33A, LOC100129055, ZNF25, GPR158-AS1, THNSL1, COMMD3, SPAG6, LOC100499489, LOC100130992, EBLN1, BMI1, COMMD3-BMI1, SEPTIN7P9, HSD17B7P2, APBB1IP, TCF12, LOC145783, STARD8, ZC4H2, AWAT2, ANKFN1, AR, TOM1L1,
MYPN, ASCC1, LCP2, CMSS1, FILIP1L, LOC100132741, LINC00891, RPS4X, OGT, TAF1, INGX, ZMYM3, NONO, GJB1, SNX12, ITGB1BP2, DLG3, GDPD2, PDZD11, ARR3, RAB41, KIF4A, SLC7A3, AWAT1, TEX11,
IGBP1, LINC00838, ZNF33BP1, MTRNR2L7, FZD8, MIR4683, GJD4, CREM, CUL2, KIF5B, JCAD, BAMBI, WAC, MIR604, MIR938, PRKN, C10orf67, PTF1A, OTUD1, C10orf105, TMEM72-AS1, CCDC7, ALOX5, FBXO15, TIMM21,
ODAD2, MINDY3, PIRT, TMEM238L, FAM171A1, SKIDA1, MIR4675, NEBL, MIR1915, MIR1915HG, NEBL-AS1, EBLN2, HNRNPA1P33, GAD2, MYO3A, ZNF37A, MIR603, ENKUR, DNAJC1, EDA2R, OTUD6A, ZNF488, RET, ERCC6L, CITED1,
PIN4, CXCR3, GCNA, FOXO4, IL2RG, CXorf65, RPS26P11, P2RY4, PTCHD3, HACD1, ARL5B, NRP1, ZNF248, EPC1, ANKRD26, SGK2, ST8SIA6-AS1, ST8SIA6, APOBEC3A, RPS6KA2, EIF4E3, TRDMT1, PSAP, C18orf63, MSRB2,
TSHZ1, PTGR3, ZNF407-AS1, CNDP1, CNDP2, CCNY, CYB5A, MIR4273, SHLD2P3, ZEB1, C1QL3, NSUN6, LRRC20, PPP4R2, WDR72, PRTFDC1, CRYBB2P1, MIR223, SPOCK2, GCOM1, MYZAP, FLJ44635, MED12, NLGN3, NPY4R,
CCNE1, LINC00840, SLC39A12-AS1, MKX, VIM, ANKRD30A, SASH1, DIPK1C, HKDC1, RYBP, TSPAN15, ARHGAP21, MLLT10, ZXDB, ABI1, CGNL1, STOX1, CDRT7, IMMP2L, SPIN2A, HDAC8, LRBA, RASGEF1A, SIGLEC14, PDZRN3,
CCSER1, SPOCK3, SIPA1L3, PAGE3, MIR4536-1, MAGEH1, USP51, PAGE5, PAGE2, VCF2, ZXDA, HS3ST3A1, VSIG4, UNC5B, HEPH, SPIN4, COL13A1, LINC01278, RTL5, P2RY14, H3C3, H2BC3, ALDH1A2, FOXR2, UBQLN2,
PAGE2B, ALAS2, SPIN2B, AMER1, MTMR8, ASB12, PTPRG, LIPC, MIR1468, ARID5B, FOXP1, ZNF407, ITGA8, RRAGB, KLF8, MTRNR2L10, MAGED2, SNORA11, PFKFB1, TRO, FAM120C, WNK3, TSR2, ITIH6, FGD1,
GNL3L, SMC1A, MIRLET7F2, RIBC1, HSD17B10, HUWE1, MIR98, FAAH2, PSMG4, SLC39A12, CDK16, INE1, UBA1, USP11, NDUFB11, RBM10, ZNF717, ARMC3, PAX5, SPIN3, UQCRBP1, APEX2, GPR173, TSPYL2, SSX5,
SSX3, ARHGEF9, MSN, MED12L, GPR158, GRIK2, APOBEC3B, CFP, ELK1, ARAF, JADE3, RGN, SNORA11C, LINC01545, KDM5C, SSX8P, XAGE3, SPANXN5, XAGE5, GSPT2, SSX7, MAGED1, EBP, PORCN, SLC38A5,
FTSJ1, B4GALNT2, DHX38, EDA, NCOA7, ZNF182, ZNF674, SYN1, ZNF41, UXT-AS1, MIR222, UXT, MIR4769, TIMP1, MIR221, ZNF674-AS1, ZNF157, RP2, CDH23, IQSEC2, WDR13, GAGE6, GAGE12H, GAGE12B, GAGE12D,
GAGE12C, GAGE12E, GAGE1, TBC1D25, GAGE12G, RBM3, CCDC22, CACNA1F, GAGE5, GAGE4, GAGE2E, GAGE2C, GAGE2B, GAGE12F, GAGE8, GAGE2A, PPP1R3F, GAGE7, GAGE12I, GAGE12J, GAGE13, GAGE2D, FOXP3, MIR744, RPGR,
OPHN1, OTC, PTER, STAM, CACNB2, CHST7, CXXC1P1, ZNF18, DNAH9, SSX1, NUDT11, BMP15, GLOD5, WAS, SUV39H1, MIR362, MIR501, MIR502, MIR500A, CCNB3, MIR500B, MIR532, MIR188, MIR660, SYP,
PCSK1N, ERAS, TIMM17B, GATA1, PLP2, PRICKLE3, SLC35A2, PIM2, PQBP1, WDR45, GPKOW, MAGIX, CYP2A6, SLC9A7, KRABD4, TMEM81, RBBP5, USP27X, USP27X-DT, NUDT10, DGKK, AKAP4, TFE3, KCND1, CCDC120,
HDAC6, OTUD5, PRAF2, GRIPAP1, PIP4K2A, FRMPD2, TMCC2, TTTY20, TSPY1, TSPY8, PDE1A, DGAT2L6, APOBEC3A_B, ZNF81, MICAL2, DSTYK, FAM197Y2, FAM197Y5, NUAK2, LOC284578, CDK18, LEMD1-AS1, SLC60A1, ELK4, NUCKS1,
SLC45A3, CNTN2, PPP1R2C, PAGE4, PAGE1, NDP, LOC284581, SLC41A1, RAB29, MID1IP1, MPC1L, CXorf38, MED14, ATP6AP2, FUNDC1, MIR135B, MIR4740, KLHDC8A, PHF8, NYX, MAOB, MAOA, ROBO1, SLC26A9, PM20D1,
ZFP14, MYH9, GPR34, MPP7, WASHC2C, AGAP4, CNTN3, DIPK2B, LEMD1, TMEM105, LINC00482, DDX3X, SVIL, BAHCC1, ADAMTS14, RUMY1, EIF4A3, CBX4, CCDC40, C17orf67, LOC100132831, GPR82, SYNGR2, AFMID, TK1,
IL40, SOCS3, ENPP7, MIR4739, TMEM235, BIRC5, ROBO2, CHMP6, BAIAP2-DT, AVPR1B, SGSH, GAA, CARD14, CBX8, TSPAN7, ENGASE, USP9X, PARD3, TMC6, TMC8, TNRC6C, FAM86DP, RSU1, DAZ1, MIR4730,
ENDOV, SRGAP2, SLC26A11, FCMR, FCAMR, IL24, PIGR, CBX2, NHSL2, TSPY3, TSPY4, TEPSIN, NDUFAF8, MIR3065, MIR338, MIR1250, MIR657, DUSP21, NT5C, ARMC7, CDR2L, HID1, OTOP2, USH1G, FDXR,
GRIN2C, KCTD2, NPTX1, LOC100294362, IKBKE, DYRK3, RASSF5, PFKFB2, YOD1, C4BPA, CD55, C4BPB, IL10, MAP2K4, TIMP2, CEP295NL, LINC01281, NHERF1, MIR3615, NAT9, CD300LF, CEP131, LINC01347, PVALEF, DEGS1,
FBXO28, C1orf116, JPT1, SLC16A5, FBF1, STUM, MRPL58, ATP5PD, OTOP3, ACBD3, LIN9, MIXL1, LEFTY1, PYCR2, LEFTY2, SDE2, FADS6, SLC38A12, PRSS3P2, CLCN5, NFASC, RHEX, IL20, USP36, PGS1,
SNHG20, RAB37, RNF187, ABCB10, DUSP5P1, ACTA1, NUP133, MIR205HG, MIR205, SCARNA16, CH25H, TRIM47, ERLN, MIR4742, CNIH4, WDR26, CAPN8, EFHC2, LBR, TRIM65, MRPL38, CCDC185, TRAF3IP3, C1orf74, LOC100130093,
ZNF847P, JMJD4, WNT9A, SNAP47, MIR5008, IBA57, GJC2, ITPKB, GUK1, PRSS38, ARF1, MIR3620, MRPL55, PSEN2, C1orf35, WNT3A, H3-3A, G0S2, HSD11B1, IRF6, ZACN, GALR2, CDK3, EVPL, BROX,
AIDA, MIA3, FAM177B, TAF1A, HHIPL2, H3-3B, EXOC7, MAPKAPK2, CR2, IL19, TUSC3, LINC02817, TAF5L, TRIM17, SPHAR, RAB4A, H3-4, H2BC26, H2AC25, MIR4666A, CCSAP, CASK, MIR320B2, MARCHF8, FAM47B,
LIPA, SLC38A10, WWOX, SAP30BP, UNC13D, RDH14, UNC13C, DUSP10, MILR1, DDX5, POLG2, MIR5047, MIR3064, PLEKHM1P1, ARHGAP27P1, GPRC5C, CD300A, URB2, GCGR, PPP1R27, P4HB, MCRIP1, SLC25A10, MRPL12, HGS,
SNORA36B, MIR664A, MIR215, IARS2, MIR194-1, H2AP, ACOX1, TEN1-CDK3, TEN1, CD34, MIR4738, UNK, SSX6P, ZNF630, SERTAD4-AS1, SERTAD4, LYPLAL1, LINC00467, HLX, BCOR, XK, DYNLT3, NVL, PLXDC2, MIR4260,
MAGEB16, CACNG5, TP53BP2, BATF3, NENF, GEN1, APOH, HNRNPU, WBP2, NEK2, RAD51AP2, CAPN2, PSMD12, NT5C1B, NT5C1B-RDH14, SHLD2P1, CEP95, CD300LB, MSGN1, ALYREF, ARHGDIA, ANAPC11, SLC30A10, BPNT1, PPP2R5A,
SNORA16B, PACC1, PARP1, CACNG1, UTP25, SRP68, FAM238C, LRRC37A3, MIR29B2, LOC148696, MIR29C, CYBB, GALK1, LINC00210, PECAM1, GNA13, AMZ2P1, RD3, TRAF5, COQ8A, TGFB2-AS1, RRP15, FAM47C, SRP9, SSTR2,
BTBD17, GPR142, DTL, MIR3122, NOL11, SNORA38B, C17orf58, TMEM47, DNAI2, MIR634, GARIN4, ATF3, RNF213, RGS9, ZBTB18, COX20, SLC30A1, SHISA6, SMC6, HSP90AB1, TMEM151B, SLC35B2, MIR4647, NFKBIE, SLC29A1,
FAM47A, VCF1, COG1, PYCR1, MAFG-AS1, SIRT7, MAFG, NPB, PCYT2, MYADML2, ADSS2, EPRS1, KPNA2, CACNG4, CAMK1G, RCOR3, ITGB4, FAM149A, LYPLAL1-AS1, MTARC1, PGBD5, TRIM11, PRRG1, FLVCR1-DT, KIF19,
SNRPD2P2, EXOC8, LOC149373, GNPAT, CFAP47, SPRTN, BPTF, MGC16275, RPL38, LOC440461, HELZ, ODF4, NSL1, TATDN3, CNIH3, AMZ2, VSNL1, RPS6KC1, SPATS1
